Organism: Candida albicans SC5314
Source: Gene Ontology annotations
Aspect: biological process
Evidence codes: IBA biological aspect of ancestor

Genes annotated directly: involved in, IBA (4):
LIG4 POL2 POL3 POL32

GO term: nucleotide-excision repair, DNA gap filling
Repair of the gap in the DNA helix by DNA polymerase and DNA ligase after the portion of the strand containing the lesion has been removed by pyrimidine-dimer repair enzymes.
Identifier: GO:0006297
Parent terms: is a DNA metabolic process; part of nucleotide-excision repair
